# FOXP1 (forkhead box P1) (part 7 of 8)

Organism: Homo sapiens
Source: GTRD 20.06
Method: at least one ChIP-seq meta-cluster of the factor in the promoter, -1000 to +100 bp from the transcription start site

Bound genes, continued:
PRRT2, PRRT3, PRRT3-AS1, PRSS12, PRSS21, PRSS22, PRSS23, PRSS27, PRSS3, PRSS30P, PRSS35, PRSS36, PRSS47P, PRSS48, PRSS51, PRSS56, PRUNE1, PRUNE2, PRXL2B, PRXL2C, PSAP, PSAT1, PSCA, PSD, PSD2-AS1,
PSD3, PSD4, PSEN1, PSEN2, PSENEN, PSIP1, PSKH1, PSKH2, PSMA1, PSMA2, PSMA2P3, PSMA3, PSMA3-AS1, PSMA4, PSMA5, PSMA6, PSMA7, PSMA8, PSMB1, PSMB10, PSMB3, PSMB4, PSMB5, PSMB6, PSMB7,
PSMB8, PSMB9, PSMC1, PSMC2, PSMC3, PSMC3IP, PSMC4, PSMC5, PSMC6, PSMC6P2, PSMD1, PSMD10, PSMD11, PSMD12, PSMD13, PSMD14, PSMD14-DT, PSMD2, PSMD3, PSMD4, PSMD5, PSMD6, PSMD6-AS1, PSMD7, PSMD8,
PSMD9, PSME1, PSME2, PSME2P1, PSME2P3, PSME3, PSME3IP1, PSME4, PSMF1, PSMG1, PSMG2, PSMG3, PSMG3-AS1, PSMG4, PSORS1C1, PSPC1, PSPH, PSRC1, PSTK, PSTPIP1, PTAFR, PTAR1, PTBP1, PTBP2, PTBP3,
PTCD1, PTCD2, PTCD3, PTCH1, PTCH2, PTDSS1, PTDSS2, PTEN, PTENP1, PTENP1-AS, PTER, PTGDR2, PTGDS, PTGER2, PTGER4, PTGES2, PTGES2-DT, PTGES3, PTGES3L, PTGES3L-AARSD1, PTGFRN, PTGR1, PTGR2, PTGR3, PTGS2,
PTH1R, PTHLH, PTK2, PTK2B, PTK6, PTK7, PTMA, PTMS, PTOV1, PTOV1-AS1, PTP4A1, PTP4A2, PTPA, PTPDC1, PTPN1, PTPN11, PTPN12, PTPN13, PTPN14, PTPN18, PTPN2, PTPN21, PTPN23, PTPN23-DT, PTPN4,
PTPN6, PTPN7, PTPN9, PTPRA, PTPRC, PTPRCAP, PTPRD, PTPRE, PTPRF, PTPRG, PTPRH, PTPRJ, PTPRK, PTPRM, PTPRN, PTPRN2, PTPRO, PTPRQ, PTPRR, PTPRU, PTPRVP, PTPRZ1, PTRH1, PTRH2, PTRHD1,
PTS, PTTG1IP, PTTG1IP2, PTTG3P, PTX4, PUDP, PUF60, PUM1, PUM2, PUM3, PURA, PURB, PURG, PURPL, PUS1, PUS10, PUS3, PUS7, PUS7L, PUSL1, PVRIG, PVT1, PWP1, PWP2, PWWP2A,
PWWP3A, PXDNL, PXK, PXMP2, PXMP4, PXN, PXN-AS1, PXT1, PXYLP1, PYCARD, PYCR1, PYCR2, PYGB, PYGL, PYGO2, PYHIN1, PYM1, PYROXD1, PYROXD2, PYURF, QARS1, QDPR, QKI, QNG1, QPCT,
QPCTL, QRICH1, QRICH2, QRSL1, QSER1, QSOX1, QSOX2, QTGAL, QTMAN, QTRT1, QTRT2, R3HCC1, R3HCC1L, R3HDM1, R3HDM2, R3HDM2-DT, R3HDML-AS1, RAB10, RAB11A, RAB11B, RAB11B-AS1, RAB11FIP1, RAB11FIP2, RAB11FIP3, RAB11FIP4,
RAB11FIP5, RAB12, RAB13, RAB14, RAB17, RAB17-DT, RAB18, RAB19, RAB1A, RAB1B, RAB20, RAB21, RAB22A, RAB23, RAB24, RAB25, RAB26, RAB27A, RAB27B, RAB28, RAB29, RAB2A, RAB2B, RAB30, RAB30-DT,
RAB31, RAB33A, RAB33B, RAB33B-AS1, RAB34, RAB35, RAB35-AS1, RAB36, RAB37, RAB39A, RAB39B, RAB3A, RAB3B, RAB3C, RAB3D, RAB3GAP1, RAB3GAP2, RAB3IL1, RAB3IP, RAB3IP-DT, RAB40B, RAB40C, RAB42, RAB43, RAB4A,
RAB4B, RAB5A, RAB5B, RAB5C, RAB5IF, RAB6A, RAB7A, RAB8A, RAB8B, RAB9A, RABAC1, RABEP1, RABEP2, RABEPK, RABGAP1, RABGAP1L, RABGAP1L-AS1, RABGAP1L-DT, RABGEF1, RABGEF1P1, RABGEF1P2, RABGGTA, RABGGTB, RABIF, RABL2B,
RABL3, RABL6, RAC1, RAC2, RAC3, RACGAP1, RACK1, RAD1, RAD17, RAD18, RAD21, RAD21-AS1, RAD21L1, RAD23A, RAD23B, RAD50, RAD51, RAD51-AS1, RAD51AP1, RAD51AP2, RAD51B, RAD51C, RAD51D, RAD52, RAD54B,
RAD54L, RAD54L2, RAD9A, RAD9B, RADIL, RADX, RAE1, RAET1E, RAET1K, RAET1L, RAF1, RAG1, RAG2, RAI1, RAI14, RALA, RALB, RALBP1, RALGAPA1, RALGAPA2, RALGAPB, RALGDS, RALGPS1, RALGPS2, RALY,
RAMAC, RAMACL, RAMP1, RAN, RANBP1, RANBP10, RANBP17, RANBP2, RANBP3, RANBP3-DT, RANBP6, RANBP9, RANGAP1, RAP1A, RAP1B, RAP1GAP, RAP1GAP2-AS1, RAP1GDS1, RAP2A, RAP2B, RAP2C, RAP2C-AS1, RAPGEF1, RAPGEF2, RAPGEF3,
RAPGEF4, RAPGEF5, RAPGEF6, RAPGEFL1, RAPH1, RARA, RARB, RARG, RARS1, RARS2, RASA1, RASA2, RASA2-IT1, RASA3, RASA4, RASAL1, RASAL2, RASAL2-AS1, RASAL3, RASD1, RASGEF1B, RASGEF1C, RASGRF1, RASGRF2, RASGRP1,
RASGRP2, RASGRP3, RASGRP4, RASIP1, RASL10B, RASL11A, RASL11B, RASSF1, RASSF1-AS1, RASSF2, RASSF3, RASSF3-AS1, RASSF4, RASSF5, RASSF6, RASSF7, RASSF8, RASSF8-AS1, RASSF9, RAVER1, RAVER2, RB1, RB1-DT, RB1CC1, RBAK,
RBAK-RBAKDN, RBBP4, RBBP5, RBBP6, RBBP7, RBBP8, RBBP8-AS1, RBBP9, RBCK1, RBFA, RBFADN, RBFOX2, RBIS, RBISP5, RBKS, RBL1, RBL2, RBM10, RBM12, RBM12B, RBM12B-AS1, RBM12B-DT, RBM14, RBM14-RBM4, RBM15,
RBM15B, RBM17, RBM18, RBM19, RBM20, RBM22, RBM23, RBM24, RBM25, RBM26, RBM26-AS1, RBM27, RBM27-POU4F3, RBM28, RBM3, RBM33, RBM33-DT, RBM34, RBM39, RBM4, RBM41, RBM42, RBM43, RBM45, RBM47,
RBM47-AS1, RBM48, RBM4B, RBM5, RBM5-AS1, RBM6, RBM7, RBM8A, RBMS1, RBMS2, RBMS3, RBMS3-AS2, RBMS3-AS3, RBMX, RBMXL1, RBP1, RBP4, RBP7, RBPJ, RBPJL, RBPMS, RBPMS2, RBSN, RBX1, RC3H1,
RC3H1-DT, RC3H2, RCAN1, RCAN2, RCAN2-DT, RCAN3, RCBTB1, RCBTB2, RCC1, RCC1L, RCC2, RCC2-AS1, RCCD1, RCE1, RCHY1, RCL1, RCN1, RCN2, RCN3, RCOR1, RCOR2, RCOR3, RCVRN, RDH10, RDH11,
RDH12, RDH13, RDH14, RDH5, RDH8, RDM1, RDM1P5, RDX, RECK, RECQL, RECQL4, RECQL5, REELD1, REEP5, REEP6, REG4, REL, REL-DT, RELA, RELB, RELCH, RELL1, RELL2, RELT, REM1,
REP15, REPIN1, REPIN1-AS1, REPS1, RER1, RERE, RERG, RERGL, RESF1, REST, RET, RETREG1, RETREG2, RETREG3, RETSAT, REV1, REV3L, REX1BD, REXO1, REXO2, REXO4, REXO5, RFC1, RFC2, RFC3,
RFC4, RFC5, RFESD, RFFL, RFK, RFKP3, RFNG, RFT1, RFTN1, RFTN1P1, RFWD3, RFX1, RFX2, RFX3, RFX4, RFX5, RFX5-AS1, RFX8, RFXANK, RFXAP, RGCC, RGL1, RGL2, RGL3, RGL4,
RGMA, RGMB, RGMB-AS1, RGN, RGPD2, RGPD8, RGS1, RGS10, RGS12, RGS14, RGS16, RGS18, RGS19, RGS2, RGS20, RGS22, RGS3, RGS4, RGS5, RGS6, RGS7, RGS8, RGS9, RGS9BP, RHBDD1,
RHBDD2, RHBDD3, RHBDF1, RHBDF2, RHBDL3, RHBG, RHCE, RHEB, RHEBL1, RHEX, RHNO1, RHOA, RHOB, RHOBTB2, RHOBTB2-AS1, RHOBTB3, RHOC, RHOF, RHOG, RHOH, RHOJ, RHOQ, RHOT1, RHOT2, RHOV,
RHOXF1-AS1, RHPN1, RHPN1-AS1, RHPN2, RIBC1, RIBC2, RIC1, RIC8A, RIC8B, RICTOR, RIDA, RIF1, RIGI, RILP, RILPL2, RIMKLA, RIMKLB, RIMOC1, RIMS1, RIMS2, RIMS4, RIN1, RIN2, RIN3, RING1,
RINL, RINT1, RIOK1, RIOK2, RIOK3, RIOX1, RIOX2, RIPK1, RIPK2, RIPK3, RIPK4, RIPOR1, RIPOR2, RIPOR3, RIPOR3-AS1, RIT1, RITA1, RLF, RLIG1, RLIM, RLIMP1, RMC1, RMDN1, RMDN2, RMDN3,
RMI1, RMI2, RMND1, RMND5A, RMP24, RMP64, RMRP, RMST, RN7SK, RN7SKP114, RN7SKP130, RN7SKP134, RN7SKP135, RN7SKP148, RN7SKP151, RN7SKP152, RN7SKP168, RN7SKP175, RN7SKP177, RN7SKP190, RN7SKP192, RN7SKP193, RN7SKP197, RN7SKP209, RN7SKP223,
RN7SKP248, RN7SKP260, RN7SKP270, RN7SKP273, RN7SKP281, RN7SKP297, RN7SKP34, RN7SKP4, RN7SKP57, RN7SKP58, RN7SKP68, RN7SKP85, RN7SKP92, RN7SKP98, RN7SL1, RN7SL108P, RN7SL132P, RN7SL145P, RN7SL160P, RN7SL169P, RN7SL172P, RN7SL193P, RN7SL19P, RN7SL2, RN7SL201P,
RN7SL263P, RN7SL278P, RN7SL296P, RN7SL3, RN7SL306P, RN7SL321P, RN7SL328P, RN7SL336P, RN7SL337P, RN7SL338P, RN7SL342P, RN7SL344P, RN7SL346P, RN7SL353P, RN7SL363P, RN7SL36P, RN7SL37P, RN7SL381P, RN7SL382P, RN7SL38P, RN7SL414P, RN7SL423P, RN7SL429P, RN7SL444P, RN7SL45P,
RN7SL471P, RN7SL473P, RN7SL479P, RN7SL47P, RN7SL494P, RN7SL504P, RN7SL516P, RN7SL51P, RN7SL521P, RN7SL525P, RN7SL561P, RN7SL605P, RN7SL621P, RN7SL648P, RN7SL653P, RN7SL688P, RN7SL68P, RN7SL691P, RN7SL692P, RN7SL698P, RN7SL711P, RN7SL714P, RN7SL728P, RN7SL736P, RN7SL737P,
RN7SL738P, RN7SL774P, RN7SL784P, RN7SL786P, RN7SL788P, RN7SL827P, RN7SL82P, RN7SL832P, RN7SL834P, RN7SL838P, RN7SL841P, RN7SL845P, RN7SL862P, RN7SL863P, RNA5S13, RNA5SP127, RNA5SP131, RNA5SP141, RNA5SP146, RNA5SP152, RNA5SP155, RNA5SP158, RNA5SP177, RNA5SP19, RNA5SP196,
RNA5SP201, RNA5SP209, RNA5SP21, RNA5SP212, RNA5SP215, RNA5SP218, RNA5SP221, RNA5SP237, RNA5SP242, RNA5SP243, RNA5SP259, RNA5SP273, RNA5SP278, RNA5SP283, RNA5SP294, RNA5SP323, RNA5SP328, RNA5SP339, RNA5SP350, RNA5SP351, RNA5SP353, RNA5SP357, RNA5SP36, RNA5SP369, RNA5SP379,
RNA5SP40, RNA5SP429, RNA5SP442, RNA5SP444, RNA5SP448, RNA5SP45, RNA5SP452, RNA5SP453, RNA5SP456, RNA5SP477, RNA5SP492, RNA5SP53, RNA5SP532, RNA5SP60, RNA5SP85, RNASE11, RNASE4, RNASE6, RNASE9, RNASEH1, RNASEH1-DT, RNASEH2A, RNASEH2B, RNASEH2C, RNASEK,
RNASEK-C17orf49, RNASEL, RNASET2, RND1, RND2, RND3, RNF10, RNF103, RNF103-CHMP3, RNF11, RNF111, RNF113A, RNF114, RNF115, RNF121, RNF122, RNF123, RNF125, RNF126, RNF128, RNF13, RNF130, RNF135, RNF138, RNF139,
RNF139-DT, RNF14, RNF141, RNF144A, RNF144B, RNF145, RNF146, RNF149, RNF150, RNF152, RNF157, RNF157-AS1, RNF166, RNF167, RNF168, RNF169, RNF170, RNF183, RNF185, RNF186, RNF186-AS1, RNF187, RNF19A, RNF19B, RNF2,
RNF20, RNF207, RNF212B, RNF213, RNF213-AS1, RNF214, RNF215, RNF216, RNF216P1, RNF220, RNF222, RNF24, RNF25, RNF26, RNF31, RNF32, RNF32-DT, RNF34, RNF38, RNF39, RNF4, RNF40, RNF41, RNF43, RNF44,
RNF5, RNF6, RNF7, RNF8, RNFT1, RNFT1-DT, RNFT2, RNGTT, RNH1, RNLS, RNMT, RNPC3, RNPC3-DT, RNPEP, RNPS1, RNU1-1, RNU1-103P, RNU1-104P, RNU1-19P, RNU1-22P, RNU1-38P, RNU1-57P, RNU1-70P, RNU1-8P, RNU11,
RNU12, RNU2-17P, RNU2-2, RNU2-27P, RNU2-37P, RNU2-4P, RNU2-61P, RNU2-63P, RNU4-1, RNU4-14P, RNU4-15P, RNU4-2, RNU4-20P, RNU4-24P, RNU4-29P, RNU4-38P, RNU4-39P, RNU4-41P, RNU4-62P, RNU4-70P, RNU4-72P, RNU4-75P, RNU4-83P, RNU4-86P, RNU4ATAC,
RNU4ATAC16P, RNU4ATAC18P, RNU5A-1, RNU5A-4P, RNU5A-8P, RNU5B-1, RNU5D-1, RNU5E-1, RNU5E-6P, RNU5E-9P, RNU5F-1, RNU6-1, RNU6-1005P, RNU6-1008P, RNU6-1016P, RNU6-1025P, RNU6-1046P, RNU6-107P, RNU6-1081P, RNU6-1096P, RNU6-1105P, RNU6-1106P, RNU6-112P, RNU6-1154P, RNU6-1157P,
RNU6-1158P, RNU6-1159P, RNU6-115P, RNU6-117P, RNU6-1183P, RNU6-1187P, RNU6-1206P, RNU6-1209P, RNU6-121P, RNU6-1224P, RNU6-1231P, RNU6-1236P, RNU6-1240P, RNU6-1247P, RNU6-1250P, RNU6-1262P, RNU6-1276P, RNU6-1301P, RNU6-1309P, RNU6-1317P, RNU6-1327P, RNU6-1336P, RNU6-1337P, RNU6-146P, RNU6-150P,
RNU6-158P, RNU6-163P, RNU6-170P, RNU6-194P, RNU6-196P, RNU6-2, RNU6-202P, RNU6-215P, RNU6-237P, RNU6-23P, RNU6-240P, RNU6-247P, RNU6-287P, RNU6-289P, RNU6-301P, RNU6-308P, RNU6-315P, RNU6-316P, RNU6-323P, RNU6-326P, RNU6-343P, RNU6-386P, RNU6-395P, RNU6-397P, RNU6-409P,
RNU6-417P, RNU6-433P, RNU6-44P, RNU6-450P, RNU6-494P, RNU6-497P, RNU6-506P, RNU6-513P, RNU6-535P, RNU6-539P, RNU6-548P, RNU6-553P, RNU6-559P, RNU6-563P, RNU6-564P, RNU6-588P, RNU6-599P, RNU6-621P, RNU6-623P, RNU6-638P, RNU6-643P, RNU6-645P, RNU6-653P, RNU6-657P, RNU6-678P,
RNU6-693P, RNU6-694P, RNU6-696P, RNU6-7, RNU6-728P, RNU6-742P, RNU6-745P, RNU6-748P, RNU6-74P, RNU6-757P, RNU6-777P, RNU6-784P, RNU6-797P, RNU6-798P, RNU6-8, RNU6-821P, RNU6-826P, RNU6-82P, RNU6-847P, RNU6-853P, RNU6-859P, RNU6-874P, RNU6-879P, RNU6-880P, RNU6-883P,
RNU6-893P, RNU6-9, RNU6-914P, RNU6-919P, RNU6-921P, RNU6-923P, RNU6-925P, RNU6-92P, RNU6-952P, RNU6-960P, RNU6-968P, RNU6-97P, RNU6-982P, RNU6-992P, RNU6ATAC, RNU6ATAC26P, RNU6ATAC27P, RNU6ATAC32P, RNU6ATAC39P, RNU7-1, RNU7-136P, RNU7-140P, RNU7-143P, RNU7-147P, RNU7-159P,
RNU7-169P, RNU7-194P, RNU7-195P, RNU7-27P, RNU7-60P, RNU7-61P, RNU7-65P, RNU7-70P, RNU7-88P, RNVU1-14, RNVU1-15, RNVU1-19, RNVU1-2, RNVU1-21, RNVU1-22, RNVU1-26, RNVU1-27, RNVU1-28, RNVU1-2A, RNVU1-3, RNVU1-31, RNVU1-4, RNVU1-6, RNVU1-7, RNY1,
RNY1P13, RNY1P5, RNY3, RNY3P11, RNY3P15, RNY3P16, RNY3P9, RNY4, RNY4P10, RNY4P25, RNY4P9, RO60, ROBO1, ROBO3, ROBO4, ROCK1, ROCK1P1, ROCK2, ROGDI, ROM1, ROMO1, ROPN1L, ROR1, ROR2, RORA,
RORA-AS1, RORC, RP2, RP9, RPA1, RPA2, RPA3, RPAIN, RPAP2, RPAP3, RPE, RPEP1, RPF1, RPF2, RPGR, RPGRIP1, RPGRIP1L, RPH3A, RPH3AL, RPIA, RPL10, RPL10A, RPL10AP11, RPL10AP6, RPL10P15,
RPL10P8, RPL11, RPL11P3, RPL12, RPL12P12, RPL12P26, RPL12P3, RPL13, RPL13A, RPL13AP21, RPL13AP27, RPL13P5, RPL14, RPL14P1, RPL15, RPL17, RPL17-C18orf32, RPL17P15, RPL17P18, RPL17P2, RPL17P29, RPL17P9, RPL18, RPL18A, RPL18AP12,
RPL18AP6, RPL19, RPL19P15, RPL19P9, RPL21, RPL21P104, RPL21P122, RPL21P25, RPL21P31, RPL21P42, RPL21P43, RPL21P67, RPL21P7, RPL21P78, RPL21P91, RPL22, RPL22L1, RPL22P19, RPL22P20, RPL23, RPL23A, RPL23AP10, RPL23AP18, RPL23AP21, RPL23AP5,
RPL23AP52, RPL23AP79, RPL23AP82, RPL24, RPL24P4, RPL24P6, RPL24P8, RPL26, RPL26L1, RPL26L1-AS1, RPL26P11, RPL26P12, RPL26P32, RPL26P8, RPL27, RPL27A, RPL27P1, RPL27P4, RPL28, RPL29, RPL3, RPL30, RPL30P12, RPL30P6, RPL31,
RPL31P38, RPL32, RPL32P18, RPL32P22, RPL32P23, RPL32P27, RPL32P29, RPL32P3, RPL32P30, RPL32P7, RPL34, RPL34-DT, RPL34P1, RPL34P10, RPL34P22, RPL34P29, RPL34P5, RPL34P6, RPL34P7, RPL35, RPL35A, RPL35AP15, RPL35AP17, RPL36, RPL36A,
RPL36A-HNRNPH2, RPL36AL, RPL36AP14, RPL36AP21, RPL36P12, RPL37, RPL37A, RPL37A-DT, RPL37P19, RPL37P7, RPL38, RPL39L, RPL39P16, RPL4, RPL41, RPL4P6, RPL5, RPL5P11, RPL5P19, RPL5P24, RPL5P28, RPL6, RPL6P19, RPL6P3, RPL7,
RPL7A, RPL7AP11, RPL7AP15, RPL7AP26, RPL7AP47, RPL7AP58, RPL7AP60, RPL7AP8, RPL7AP83, RPL7L1, RPL7L1P8, RPL7P16, RPL7P30, RPL7P43, RPL7P44, RPL7P60, RPL8, RPL9, RPL9P12, RPL9P14, RPL9P18, RPLP0, RPLP0P10, RPLP0P12, RPLP0P2,
RPLP1, RPLP2, RPLP2P4, RPN1, RPN2, RPP14, RPP21, RPP25L, RPP30, RPP38, RPP38-DT, RPP40, RPPH1, RPRD1A, RPRD1B, RPRD2, RPRM, RPS10, RPS10-NUDT3, RPS10P13, RPS10P8, RPS11, RPS12, RPS13, RPS13P2,
RPS14, RPS15, RPS15A, RPS16, RPS17, RPS17P6, RPS17P7, RPS18, RPS18P11, RPS18P12, RPS19, RPS19BP1, RPS19P7, RPS20, RPS20P17, RPS20P28, RPS20P29, RPS21, RPS21-DT, RPS21P5, RPS23, RPS23P8, RPS24, RPS24P17, RPS24P6,
RPS25, RPS26, RPS26P12, RPS26P19, RPS27, RPS27A, RPS27AP14, RPS27AP16, RPS27AP4, RPS27AP5, RPS27AP8, RPS27L, RPS27P26, RPS27P30, RPS28, RPS28P5, RPS29, RPS2P18, RPS2P19, RPS2P46, RPS3, RPS3A, RPS3AP18, RPS3AP36, RPS3AP7,
RPS4X, RPS4XP16, RPS4XP8, RPS4Y1, RPS5, RPS6, RPS6KA1, RPS6KA2, RPS6KA3, RPS6KA4, RPS6KA5, RPS6KB1, RPS6KB2, RPS6KC1, RPS6KL1, RPS6P17, RPS6P21, RPS7, RPS7P8, RPS8, RPS9, RPSA, RPSAP31, RPSAP54, RPSAP71,
RPTOR, RPUSD2, RPUSD3, RPUSD4, RRAD, RRAGA, RRAGC, RRAGC-DT, RRAGD, RRAS, RRAS2, RRBP1, RREB1, RRM1, RRM2, RRM2B, RRN3, RRN3P1, RRP1, RRP12, RRP15, RRP1B, RRP36, RRP7A, RRP8,
RRP9, RRS1, RRS1-DT, RS1, RSAD1, RSBN1, RSBN1L, RSF1, RSKR, RSL1D1, RSL24D1, RSPH1, RSPH1-DT, RSPH14, RSPH3, RSPH4A, RSPO2, RSPRY1, RSRC1, RSRC2, RSRP1, RSU1, RTBDN, RTBDN-AS1, RTCA,
RTCB, RTEL1, RTEL1-TNFRSF6B, RTF1, RTF2, RTKN, RTKN2, RTL10, RTL6, RTL9, RTN2, RTN3, RTN4, RTN4IP1, RTN4R, RTN4RL1-AS1, RTN4RL2, RTP3, RTRAF, RTTN, RUBCN, RUBCNL, RUFY1, RUFY2, RUFY3,
RUFY4, RUMY1, RUMY2, RUNDC1, RUNDC3A, RUNDC3B, RUNX2, RUNX3, RUSC1, RUSC1-AS1, RUSC2, RUSF1, RUSF1-DT, RUVBL1, RUVBL1-AS1, RUVBL2, RWDD1, RWDD2A, RWDD2B, RWDD3, RWDD3-DT, RWDD4, RXFP3, RXRB, RXRG,
RXYLT1, RYK, RYR2, RYR3, S100A1, S100A10, S100A11, S100A13, S100A14, S100A16, S100A2, S100A4, S100A7A, S100P, S100PBP, S100Z, S1PR1, S1PR2, S1PR3, S1PR5, SAA4, SAAL1, SAC3D1, SACK1D, SACK1E,
SACK1F, SACK1G, SACK1H, SACM1L, SACS, SACS-AS1, SAE1, SAFB, SAFB2, SAGE1, SAILR, SALL1, SALL2, SALL3, SAMD11, SAMD13, SAMD14, SAMD15, SAMD3, SAMD4A, SAMD4B, SAMD5, SAMD8, SAMD9, SAMHD1,
SAMM50, SAMSN1, SAMTOR, SANBR, SAP130, SAP18, SAP18P1, SAP25, SAP30, SAP30-DT, SAP30BP, SAP30L, SAP30L-AS1, SAPCD2, SAPCD2P2, SAR1A, SAR1B, SARAF, SARDH, SARM1, SARNP, SARS1, SARS2, SART1, SART3,
SASH1, SASH3, SASS6, SAT1, SAT1-DT, SAT2, SATB1, SATB2, SATL1, SAV1, SAXO1, SAXO2, SAXO4, SAXO5, SAXO6, SAYSD1, SBDS, SBDSP1, SBF1, SBF2, SBF2-AS1, SBK1, SBK2, SBNO1, SBNO1-AS1,
SBNO2, SC5D, SCAANT1, SCAF1, SCAF11, SCAF4, SCAF8, SCAI, SCAMP1, SCAMP1-AS1, SCAMP2, SCAMP3, SCAMP4, SCAMP5, SCAND1, SCAND3, SCAND3-AS1, SCAP, SCAPER, SCARA3, SCARA5, SCARB1, SCARB2, SCARF2, SCARNA1,
SCARNA12, SCARNA16, SCARNA17, SCARNA2, SCARNA21, SCARNA4, SCARNA7, SCARNA8, SCAT1, SCAT8, SCD, SCEL, SCFD1, SCFD2, SCG2, SCG3, SCG5, SCGB1A1, SCGB1C2, SCGB1D2, SCGB2B2, SCGN, SCHIP1, SCIMP, SCIRT,
SCLT1, SCLY, SCMH1-DT, SCML1, SCML2, SCML4, SCN1A, SCN1B, SCN2A, SCN3A, SCN3B, SCN4A, SCN4B, SCN5A, SCN8A, SCN9A, SCNN1A, SCNN1B, SCNN1G, SCO1, SCO2, SCOC, SCP2, SCPEP1, SCRIB,
SCRN1, SCRN2, SCRN3, SCRT1, SCRT2, SCTR-AS1, SCUBE1, SCUBE1-AS1, SCUBE2, SCYL1, SCYL2, SCYL2P1, SCYL3, SDAD1, SDAD1P1, SDC1, SDC2, SDC3, SDC4, SDCBP, SDCBP2, SDCBP2-AS1, SDCCAG8, SDE2, SDF2,
SDF2L1, SDF4, SDHA, SDHAF1, SDHAF2, SDHAF3, SDHAF4, SDHAP1, SDHAP2, SDHAP3, SDHAP4, SDHB, SDHC, SDHD, SDK1, SDK2, SDR39U1, SDR42E1, SDSL, SEC11A, SEC11C, SEC13, SEC14L1, SEC14L5, SEC14L6,
SEC16A, SEC1P, SEC22A, SEC22B, SEC22C, SEC23A, SEC23A-AS1, SEC23B, SEC23IP, SEC24A, SEC24B, SEC24B-AS1, SEC24C, SEC24D, SEC31A, SEC31B, SEC61A1, SEC61A2, SEC61B, SEC61G, SEC61G-DT, SEC62, SEC63, SECISBP2, SECISBP2L,
SECTM1, SEH1L, SEL1L, SEL1L2, SEL1L3, SELENBP1, SELENOF, SELENOH, SELENOI, SELENOK, SELENOM, SELENOO, SELENOOLP, SELENOP, SELENOS, SELENOT, SELENOW, SELL, SELPLG, SEM1, SEMA3A, SEMA3B, SEMA3C, SEMA3D, SEMA3E,
SEMA3F, SEMA3G, SEMA4A, SEMA4B, SEMA4C, SEMA4D, SEMA4G, SEMA5B, SEMA6A, SEMA6A-AS1, SEMA6B, SEMA6C, SEMA7A, SENCR, SENP1, SENP2, SENP3, SENP5, SENP6, SENP7, SENP8, SEPHS1, SEPHS1P6, SEPHS2, SEPSECS,
SEPTIN1, SEPTIN10, SEPTIN11, SEPTIN12, SEPTIN2, SEPTIN4, SEPTIN5, SEPTIN6, SEPTIN7, SEPTIN7-DT, SEPTIN7P1, SEPTIN7P13, SEPTIN7P2, SEPTIN7P9, SEPTIN8, SEPTIN9, SEPTIN9-DT, SERAC1, SERBP1, SERF2, SERGEF, SERHL, SERINC1, SERINC2, SERINC3,
SERINC4, SERINC5, SERP1, SERPINA1, SERPINA10, SERPINA11, SERPINA12, SERPINA6, SERPINA7, SERPINB1, SERPINB5, SERPINB6, SERPINB8, SERPINB9, SERPINC1, SERPINE1, SERPINE2, SERPINF1, SERPINF2, SERPINI1, SERTAD1, SERTAD2, SERTAD3, SERTAD3-AS1, SERTM1,
SESN1, SESN2, SESN3, SET, SETBP1, SETBP1-DT, SETD1A, SETD1B, SETD2, SETD3, SETD4, SETD5, SETD6, SETD9, SETDB1, SETDB2, SETMAR, SETP11, SETX, SEZ6, SEZ6L, SEZ6L2, SF1, SF3A1, SF3A2,
SF3A3, SF3B1, SF3B2, SF3B3, SF3B4, SF3B5, SF3B6, SFI1, SFMBT1, SFMBT2, SFN, SFPQ, SFR1, SFRP1, SFRP2, SFRP4, SFSWAP, SFT2D1, SFT2D2, SFT2D3, SFTA2, SFTA3, SFTPA1, SFTPA2, SFXN1,
SFXN2, SFXN3, SFXN5, SGCE, SGF29, SGIP1, SGK1, SGK2, SGK3, SGMS1, SGMS2, SGO1, SGO2, SGPL1, SGPP1, SGSM2, SGSM3, SGTA, SGTB, SH2B1, SH2B3, SH2D3A, SH2D3C, SH2D4A, SH2D4B,
SH2D5, SH2D6, SH2D7, SH3BGR, SH3BGRL, SH3BGRL2, SH3BGRL3, SH3BP1, SH3BP2, SH3BP5, SH3BP5L, SH3D19, SH3GL1, SH3GL2, SH3GL3, SH3GLB1, SH3GLB2, SH3KBP1, SH3PXD2A, SH3PXD2A-AS1, SH3PXD2B, SH3RF1, SH3RF2, SH3RF3, SH3TC1,
SH3TC2-DT, SH3YL1, SHANK1, SHANK2, SHANK2-AS1, SHARPIN, SHB, SHBG, SHC1, SHC2, SHC4, SHCBP1, SHD, SHF, SHFL, SHH, SHISA5, SHISAL2A, SHISAL2B, SHKBP1, SHLD1, SHLD2, SHLD2P1, SHLD3, SHMT1,
SHMT2, SHOC1, SHOC2, SHPRH, SHQ1, SHROOM1, SHROOM3, SI, SIAE, SIAH1, SIAH2, SIDT1, SIDT2, SIGIRR, SIGLEC10, SIGLEC15, SIGLEC6, SIK2, SIK3, SIKE1, SIL1, SIM2, SIMC1, SIN3A, SIN3B,
SINHCAF, SIPA1, SIPA1L1, SIPA1L1-AS1, SIPA1L3, SIRAL1, SIRAL2, SIRPA, SIRPB1, SIRPD, SIRT1, SIRT2, SIRT3, SIRT4, SIRT5, SIRT6, SIRT7, SIT1, SIVA1, SIX1, SIX4, SIX5, SKA1, SKA2, SKA3,
SKAP1, SKAP2, SKI, SKIC2, SKIC3, SKIC8, SKIDA1, SKIL, SKP1, SKP2, SLA, SLAIN1, SLAIN2, SLAMF1, SLAMF8, SLBP, SLC10A3, SLC10A7, SLC11A1, SLC11A2, SLC12A1, SLC12A2, SLC12A2-DT, SLC12A3, SLC12A4,
SLC12A5, SLC12A5-AS1, SLC12A6, SLC12A8, SLC12A9, SLC12A9-AS1, SLC13A2, SLC13A3, SLC13A4, SLC13A5, SLC14A1, SLC14A2, SLC15A1, SLC15A2, SLC15A3, SLC15A4, SLC16A1, SLC16A10, SLC16A11, SLC16A13, SLC16A3, SLC16A5, SLC16A6, SLC16A7, SLC16A8,
SLC16A9, SLC17A2, SLC17A3, SLC17A4, SLC17A5, SLC18B1, SLC19A1, SLC19A2, SLC19A3, SLC1A1, SLC1A3, SLC1A4, SLC1A5, SLC1A6, SLC20A1, SLC20A2, SLC22A10, SLC22A11, SLC22A14, SLC22A15, SLC22A16, SLC22A23, SLC22A4, SLC22A5, SLC22A7,
SLC22A9, SLC23A1, SLC24A1, SLC24A2, SLC24A3, SLC24A4, SLC24A5, SLC25A1, SLC25A10, SLC25A11, SLC25A12, SLC25A13, SLC25A14, SLC25A15, SLC25A16, SLC25A17, SLC25A19, SLC25A20, SLC25A21-AS1, SLC25A22, SLC25A23, SLC25A24, SLC25A25, SLC25A26, SLC25A27,
SLC25A28, SLC25A29, SLC25A3, SLC25A30, SLC25A32, SLC25A33, SLC25A35, SLC25A36, SLC25A37, SLC25A38, SLC25A39, SLC25A4, SLC25A40, SLC25A42, SLC25A44, SLC25A45, SLC25A46, SLC25A48, SLC25A5, SLC25A5-AS1, SLC25A51, SLC25A53, SLC25A6, SLC26A1, SLC26A10P,
SLC26A11, SLC26A2, SLC26A3, SLC26A4, SLC26A6, SLC27A1, SLC27A2, SLC27A3, SLC27A4, SLC27A5, SLC28A1, SLC28A2-AS1, SLC29A1, SLC29A2, SLC29A3, SLC2A1, SLC2A1-DT, SLC2A11, SLC2A14, SLC2A3, SLC2A4, SLC2A4RG, SLC2A5, SLC2A8, SLC2A9,
SLC2A9-AS1, SLC30A1, SLC30A10, SLC30A4, SLC30A5, SLC30A6, SLC30A6-DT, SLC30A7, SLC30A8, SLC30A9, SLC31A1, SLC31A2, SLC33A1, SLC33A2, SLC35A1, SLC35A2, SLC35A3, SLC35A4, SLC35A5, SLC35B1, SLC35B2, SLC35B3, SLC35B4, SLC35C1, SLC35D1,
SLC35D2, SLC35D4, SLC35E1, SLC35E2B, SLC35E3, SLC35E4, SLC35F1, SLC35F2, SLC35F3, SLC35F5, SLC35F6, SLC35G1, SLC35H1, SLC36A1, SLC36A3, SLC36A4, SLC37A1, SLC37A2, SLC37A3, SLC37A4, SLC38A1, SLC38A10, SLC38A11, SLC38A12, SLC38A2,
SLC38A2-AS1, SLC38A4, SLC38A4-AS1, SLC38A5, SLC38A6, SLC38A7, SLC38A9, SLC39A1, SLC39A10, SLC39A11, SLC39A13, SLC39A14, SLC39A3, SLC39A4, SLC39A5, SLC39A6, SLC39A7, SLC39A8, SLC39A9, SLC3A2, SLC41A1, SLC41A2, SLC43A1, SLC43A2, SLC43A3,
SLC44A1, SLC44A2, SLC44A3, SLC44A3-AS1, SLC44A4, SLC45A2, SLC45A4, SLC45A4-AS1, SLC46A1, SLC46A3, SLC47A2, SLC48A1, SLC49A4, SLC4A11, SLC4A1AP, SLC4A2, SLC4A4, SLC4A5, SLC4A7, SLC4A8, SLC4A8-AS1, SLC50A1, SLC51A, SLC51B, SLC52A2,
SLC52A3, SLC5A2, SLC5A3, SLC5A6, SLC5A9, SLC60A1, SLC60A2, SLC60A2-DT, SLC61A1, SLC66A1, SLC66A1LP, SLC66A2, SLC66A3, SLC67A1, SLC68A1, SLC6A12, SLC6A14, SLC6A15, SLC6A16, SLC6A17-AS1, SLC6A6, SLC71A1, SLC71A2, SLC71A3P, SLC75A1,
SLC7A1, SLC7A11, SLC7A2, SLC7A5, SLC7A5P1, SLC7A6, SLC7A6OS, SLC7A7, SLC7A8, SLC8A2, SLC8A3, SLC8B1, SLC9A1, SLC9A2, SLC9A3-OT1, SLC9A4, SLC9A5, SLC9A6, SLC9A7, SLC9A7P1, SLC9A8, SLC9A9, SLC9B1, SLC9B2, SLC9D1,
SLCO1A2, SLCO2A1, SLCO2B1, SLCO3A1, SLCO4A1, SLCO4A1-AS1, SLCO5A1, SLCO5A1-AS1, SLEAR, SLF1, SLF2, SLFN12, SLFN12L, SLFN13, SLFN5, SLIRP, SLIT1, SLIT2, SLIT3, SLITRK3, SLK, SLMAP, SLPI, SLTM, SLU7,
SLX4, SLX4IP, SLX9, SMAD1, SMAD1-AS2, SMAD2, SMAD3, SMAD3-AS1, SMAD4, SMAD5, SMAD5-AS1, SMAD6, SMAD7, SMAGP, SMAP1, SMAP2, SMARCA2, SMARCA4, SMARCA5, SMARCAD1, SMARCAD1-DT, SMARCAL1, SMARCC1, SMARCC2, SMARCD1,
SMARCD2, SMARCD3, SMARCE1, SMARCE1P7, SMC1A, SMC1B, SMC2, SMC3, SMC4, SMC5, SMC6, SMCHD1, SMCO4, SMCR8, SMDT1, SMG1, SMG1P1, SMG1P3, SMG1P4, SMG1P5, SMG1P7, SMG5, SMG6, SMG7, SMG7-AS1,
SMG8, SMG9, SMIM10L2A, SMIM12, SMIM13, SMIM14, SMIM14-DT, SMIM15, SMIM19, SMIM2-AS1, SMIM20, SMIM26, SMIM29, SMIM30, SMIM31, SMIM5, SMIM7, SMIM9, SMKR1, SMLR1, SMNDC1, SMO, SMOC1, SMOX, SMPD1,
SMPD2, SMPD3, SMPD4, SMPD4BP, SMPD4P2, SMPDL3B, SMS, SMTN, SMU1, SMUG1, SMURF1, SMURF2, SMYD2, SMYD3, SMYD4, SMYD5, SNAI1, SNAI2, SNAI3, SNAI3-AS1, SNAP23, SNAP25, SNAP25-AS1, SNAP29, SNAP47,
SNAP91, SNAPC1, SNAPC2, SNAPC3, SNAPC4, SNAPC5, SNAPIN, SNCA, SNCA-AS1, SNCB, SNCG, SND1, SND1-IT1, SNED1, SNF8, SNHG1, SNHG10, SNHG11, SNHG12, SNHG15, SNHG16, SNHG17, SNHG19, SNHG20, SNHG21,
SNHG25, SNHG26, SNHG27, SNHG29, SNHG3, SNHG31, SNHG32, SNHG33, SNHG4, SNHG5, SNHG7, SNHG8, SNIP1, SNN, SNORA10, SNORA12, SNORA13, SNORA14B, SNORA15, SNORA16A, SNORA20, SNORA21, SNORA21B, SNORA23, SNORA24,
SNORA24B, SNORA26, SNORA27, SNORA28, SNORA2C, SNORA30, SNORA30B, SNORA31, SNORA31B, SNORA36A, SNORA3A, SNORA4, SNORA40, SNORA40B, SNORA41, SNORA44, SNORA48, SNORA49, SNORA50A, SNORA50C, SNORA51, SNORA52, SNORA53, SNORA55, SNORA56,
SNORA57, SNORA5C, SNORA60, SNORA61, SNORA62, SNORA63, SNORA63C, SNORA64, SNORA67, SNORA70, SNORA70B, SNORA70J, SNORA71A, SNORA71C, SNORA72, SNORA73A, SNORA73B, SNORA74, SNORA74B, SNORA74C-1, SNORA74D, SNORA79B, SNORA7A, SNORA81, SNORA84,
SNORD10, SNORD101, SNORD102, SNORD104, SNORD108, SNORD115-21, SNORD115-29, SNORD116-14, SNORD116-19, SNORD116-26, SNORD116-7, SNORD117, SNORD118, SNORD11B, SNORD121A, SNORD121B, SNORD12C, SNORD13, SNORD13E, SNORD13P3, SNORD14C, SNORD14D, SNORD14E, SNORD15A, SNORD15B,
SNORD16, SNORD18A, SNORD19, SNORD1C, SNORD2, SNORD24, SNORD25, SNORD26, SNORD27, SNORD32A, SNORD34, SNORD35A, SNORD35B, SNORD36A, SNORD36B, SNORD36C, SNORD37, SNORD38A, SNORD38B, SNORD38D, SNORD3D, SNORD3J, SNORD41, SNORD42B, SNORD43,
SNORD45A, SNORD45B, SNORD45C, SNORD46, SNORD48, SNORD49A, SNORD4A, SNORD50B, SNORD51, SNORD52, SNORD53B, SNORD54, SNORD55, SNORD56B, SNORD58A, SNORD58B, SNORD59A, SNORD60, SNORD61, SNORD63B, SNORD67, SNORD71, SNORD72, SNORD8, SNORD83A,
SNORD83B, SNORD84, SNORD87, SNORD93, SNORD94, SNORD95, SNORD96A, SNORD99, snoZ196, SNPH, SNRK, SNRNP200, SNRNP25, SNRNP27, SNRNP35, SNRNP40, SNRNP48, SNRNP70, SNRPA, SNRPA1, SNRPA1-DT, SNRPB, SNRPB2, SNRPC, SNRPD1,
SNRPD2, SNRPD3, SNRPE, SNRPEP8, SNRPEP9, SNRPF, SNRPF-DT, SNRPG, SNRPN, SNTA1, SNTB1, SNTB1-AS2, SNTB2, SNTG1, SNTG2, SNU13, SNUPN, SNURF, SNW1, SNX1, SNX10, SNX10-AS1, SNX11, SNX12, SNX14,
SNX15, SNX16, SNX17, SNX18, SNX19, SNX2, SNX20, SNX21, SNX22, SNX24, SNX25, SNX27, SNX29, SNX29P2, SNX2P1, SNX3, SNX30, SNX30-DT, SNX32, SNX33, SNX4, SNX5, SNX7, SNX8, SNX9-AS1,
SOAT1, SOAT2, SOCS2, SOCS2-AS1, SOCS3, SOCS3-DT, SOCS4, SOCS5, SOCS6, SOCS7, SOD1, SOD2, SON, SORBS1, SORBS2, SORBS2-AS1, SORBS3, SORCS3, SORD, SORD2P, SORL1, SORL1-AS1, SORT1, SOS1, SOS2,
SOWAHC, SOWAHD, SOX12, SOX13, SOX14, SOX2, SOX2-OT, SOX30, SOX5, SOX6, SOX8, SOX9-AS1, SP1, SP100, SP110, SP140, SP140L, SP2, SP3, SP4, SP5, SP7, SPA17, SPACA3, SPACA5,
SPACA6, SPACA9, SPAG1, SPAG16, SPAG17, SPAG4, SPAG5, SPAG7, SPAG8, SPAG9, SPARC, SPART, SPART-AS1, SPAST, SPATA1, SPATA12, SPATA13, SPATA17, SPATA2, SPATA20, SPATA24, SPATA2L, SPATA33, SPATA4, SPATA41,
SPATA7, SPATC1, SPATC1L, SPATS2, SPATS2L, SPC24, SPC25, SPCS1, SPCS2, SPCS3, SPCS3-AS1, SPDEF, SPDL1, SPDYA, SPDYE4, SPECC1, SPECC1L, SPECC1L-ADORA2A, SPEF1, SPEF2, SPEG, SPEN, SPG11, SPG21, SPHAR,
SPHK1, SPHK2, SPI1, SPIB, SPIC, SPICE1, SPIDR, SPIN1, SPIN2B, SPIN4, SPINDOC, SPINK2, SPINK5, SPINT1, SPINT1-AS1, SPINT2, SPINT3, SPIRE1, SPIRE2, SPMIP4, SPMIP8, SPN, SPNS1, SPNS3, SPO11,
SPOCD1, SPOCK1, SPON1, SPON2, SPOP, SPOPL, SPOUT1, SPPL2A, SPPL2B, SPPL3, SPRED1, SPRED2, SPRING1, SPRR2A, SPRTN, SPRY1, SPRY2, SPRY4, SPRYD3, SPRYD4, SPRYD7, SPSB1, SPSB3, SPSB4, SPTAN1
